adhesion: absent
Saccharomyces cerevisiae S288C, Saccharomyces Genome Database phenotype annotations

Adherence to a substrate in the environment or in a host.

Genes whose perturbation gives this phenotype (6):
- CDC33 (translation initiation factor eIF4E): conditional, classical genetics, elevated temperature (35°C), almost complete loss of adhesion; similar results with ts4-2 (G179D, E73K) and ts4-3 (G179D, E103K) PMID:23226381
- CYC8 (transcription regulator CYC8): null, classical genetics, YPD PMID:17999676
- FLO11 (Flo11p): null, classical genetics, YNB medium with 10 mM 3-AT | amino acid starvation PMID:17999676; null, classical genetics, YPD PMID:17999676
- GCN5 (histone acetyltransferase GCN5): null, classical genetics, YPD PMID:17999676
- RSC1 (RSC subunit protein RSC1): null, classical genetics, YPD PMID:17999676
- YAK1 (serine/threonine protein kinase YAK1): null, classical genetics PMID:21149646; reduction of function, classical genetics PMID:21149646
